Structure: tertiary enamel knot
Species: Mus musculus
Database: Alliance of Genome Resources curated wild-type expression
Identifier: EMAPA:38094
Parent terms: is a enamel knot
Aspect: anatomical structure

Genes expressed here (1):
- Slit1 (slit guidance ligand 1): (TS27, RNA in situ) PMID:12591596; (TS28, RNA in situ) PMID:12591596
